GO term: ceramide 1-phosphate binding
Species: Homo sapiens
Database: Gene Ontology annotations
Description: Binding to ceramide 1-phosphate.
Identifier: GO:1902387
Parent terms: is a phospholipid binding; is a anion binding; is a ceramide binding
Aspect: molecular function
Evidence codes: IBA biological aspect of ancestor; IDA direct assay

Genes annotated directly (2):
- CPTP (ceramide-1-phosphate transfer protein): enables, IDA PMID:23863933; IBA
- PLA2G4A (phospholipase A2 group IVA): enables, IDA PMID:17472963

Genes annotated directly: enables, IBA (5):
- GLTP (glycolipid transfer protein)
- PLEKHA8 (pleckstrin homology domain containing A8)
- PLEKHA8P1 (pleckstrin homology domain containing A8 pseudogene 1)
- GLTPD2 (glycolipid transfer protein domain containing 2)
- CERT1 (ceramide transporter 1)
